Organism: Homo sapiens
Source: DSigDB
Evidence: approved drug, PubChem bioassay activity

Targets (6):
- AKR1C1 (aldo-keto reductase family 1 member C1): IC50 3.16 uM
- AKR1C2 (aldo-keto reductase family 1 member C2): IC50 8.74 uM
- AKR1C3 (aldo-keto reductase family 1 member C3): IC50 0.54 uM
- MAPK1 (mitogen-activated protein kinase 1): IC50 3.144 uM
- PTGS1 (prostaglandin-endoperoxide synthase 1): IC50 0.203 uM; IC50 0.22 uM
- PTGS2 (prostaglandin-endoperoxide synthase 2): IC50 0.011 uM; IC50 0.7 uM

Compound: meclofenamate
